microRNA set: LOH12CR2
Species: Homo sapiens
Database: miEAA, miRTarBase mature

microRNAs (7):
hsa-miR-4699-3p, hsa-miR-513a-3p, hsa-miR-526b-5p, hsa-miR-578, hsa-miR-513c-3p, hsa-miR-3606-3p, hsa-miR-203a-3p
